Relations of Homo sapiens NLRC4 in curated interaction databases, through Pathway Commons

NLRC4 interacts with ADGRG2 (HPRD) [PMID 15174051]; ADRA1B (HPRD) [PMID 15174051]; AGA (HPRD) [PMID 15174051]; AHSG (HPRD) [PMID 15174051]; ALB (IntAct/BioGRID/HPRD) [PMID 15174051]; AMPD3 (HPRD) [PMID 15174051]; AP1M1 (HPRD) [PMID 15174051]; AP4E1 (HPRD) [PMID 15174051]; APOA1 (HPRD) [PMID 15174051]; APOA2 (HPRD) [PMID 15174051]; APOA4 (HPRD) [PMID 15174051]; APOC1 (HPRD) [PMID 15174051]; APOC2 (HPRD) [PMID 15174051]; APOC3 (HPRD) [PMID 15174051]; APOE (HPRD) [PMID 15174051]; ATM (HPRD) [PMID 15174051]; BBC3 (HPRD) [PMID 15174051]; BCL10 (BIND/BioGRID/HPRD) [PMID 11472070]; CABLES1 (HPRD) [PMID 15174051]; CAMTA1 (HPRD) [PMID 15174051]; CASP1 (BIND/IntAct/BioGRID/HPRD) [PMID 11374873, 11390368, 11472070, 15107016, 17418785]; CASP8 (IntAct/BioGRID/HPRD) [PMID 12646168, 20085538, 27974463]; CDC45 (HPRD) [PMID 15174051]; CDCP1 (HPRD) [PMID 15174051]; CEP44 (HPRD) [PMID 15174051].
NLRC4 interacts with CFB (HPRD) [PMID 15174051]; CFD (HPRD) [PMID 15174051]; CFH (HPRD) [PMID 15174051]; CHKB (HPRD) [PMID 15174051]; CLCA2 (HPRD) [PMID 15174051]; CNOT1 (HPRD) [PMID 15174051]; CRB1 (HPRD) [PMID 15174051]; CROT (HPRD) [PMID 15174051]; CST3 (HPRD) [PMID 15174051]; CTSL (HPRD) [PMID 15174051]; DCD (HPRD) [PMID 15174051]; DERL1 (HPRD) [PMID 15174051]; DGKG (HPRD) [PMID 15174051]; DICER1 (HPRD) [PMID 15174051]; DMD (HPRD) [PMID 15174051]; EIF2AK2 (IntAct/DIP) [PMID 22801494]; F2 (HPRD) [PMID 15174051]; F7 (HPRD) [PMID 15174051]; FADD (BioGRID) [PMID 27974463]; FGA (HPRD) [PMID 15174051]; FN1 (HPRD) [PMID 15174051]; GABBR1 (HPRD) [PMID 15174051]; GARIN5B (HPRD) [PMID 15174051]; GCN1 (HPRD) [PMID 15174051]; GFAP (HPRD) [PMID 15174051].
NLRC4 interacts with GJC2 (HPRD) [PMID 15174051]; GRAP2 (HPRD) [PMID 15174051]; GSN (HPRD) [PMID 15174051]; HP (HPRD) [PMID 15174051]; HPX (HPRD) [PMID 15174051]; IGDCC4 (HPRD) [PMID 15174051]; IGHG1 (HPRD) [PMID 15174051]; IGKC (HPRD) [PMID 15174051]; ITGA2 (HPRD) [PMID 15174051]; ITGB5 (HPRD) [PMID 15174051]; ITIH1 (HPRD) [PMID 15174051]; JARID2 (HPRD) [PMID 15174051]; KCNMA1 (HPRD) [PMID 15174051]; KLK3 (HPRD) [PMID 15174051]; KRT1 (HPRD) [PMID 15174051]; KRT10 (HPRD) [PMID 15174051]; KRT13 (HPRD) [PMID 15174051]; KRT14 (HPRD) [PMID 15174051]; KRT16 (HPRD) [PMID 15174051]; KRT5 (HPRD) [PMID 15174051]; KRT6A (HPRD) [PMID 15174051]; KRT6B (HPRD) [PMID 15174051]; KRT9 (HPRD) [PMID 15174051]; LAT (HPRD) [PMID 15174051]; LDB3 (HPRD) [PMID 15174051].
NLRC4 interacts with MIA2 (HPRD) [PMID 15174051]; MYL4 (HPRD) [PMID 15174051]; NAIP (BIND/BioGRID) [PMID 15107016]; NCOA3 (HPRD) [PMID 15174051]; NLRP1 (BIND/BioGRID) [PMID 11472070, 15107016]; NLRP3 (BIND/BioGRID) [PMID 15107016]; NLRP4 (BIND/HPRD) [PMID 15107016]; NOD1 (BIND/BioGRID) [PMID 15107016]; NOD2 (BIND/BioGRID/HPRD) [PMID 11472070, 15107016]; NPHS1 (HPRD) [PMID 15174051]; OBSL1 (HPRD) [PMID 15174051]; OR2T6 (HPRD) [PMID 15174051]; OR3A2 (HPRD) [PMID 15174051]; OR8D2 (HPRD) [PMID 15174051]; PALB2 (HPRD) [PMID 15174051]; PCDH1 (HPRD) [PMID 15174051]; PCED1B (HPRD) [PMID 15174051]; PDE4B (HPRD) [PMID 15174051]; PDZRN4 (HPRD) [PMID 15174051]; PEG3 (HPRD) [PMID 15174051]; PF4V1 (HPRD) [PMID 15174051]; PLA2G4F (HPRD) [PMID 15174051]; PLAG1 (HPRD) [PMID 15174051]; POU6F2 (HPRD) [PMID 15174051]; PPBP (HPRD) [PMID 15174051].
NLRC4 interacts with PRG4 (HPRD) [PMID 15174051]; PRSS3 (HPRD) [PMID 15174051]; PSMC5 (BioGRID) [PMID 20085538, 27974463]; PYCARD (IntAct/BioGRID/HPRD) [PMID 11374873, 12646168]; QTRT2 (HPRD) [PMID 15174051]; RANBP2 (HPRD) [PMID 15174051]; RANBP3 (HPRD) [PMID 15174051]; RESF1 (HPRD) [PMID 15174051]; RLF (HPRD) [PMID 15174051]; RYR2 (HPRD) [PMID 15174051]; SACS (HPRD) [PMID 15174051]; SCAF1 (HPRD) [PMID 15174051]; SCN5A (HPRD) [PMID 15174051]; SEC61B (HPRD) [PMID 15174051]; SEMA6C (HPRD) [PMID 15174051]; SERPING1 (HPRD) [PMID 15174051]; SETX (HPRD) [PMID 15174051]; SGO2 (HPRD) [PMID 15174051]; SH3BP5 (HPRD) [PMID 15174051]; SLA2 (HPRD) [PMID 15174051]; SLC1A5 (HPRD) [PMID 15174051]; SLC25A13 (HPRD) [PMID 15174051]; SLC9A8 (HPRD) [PMID 15174051]; SORBS3 (HPRD) [PMID 15174051]; SPAST (HPRD) [PMID 15174051].
NLRC4 interacts with SPATA31A7 (HPRD) [PMID 15174051]; ST13 (HPRD) [PMID 15174051]; THRAP3 (HPRD) [PMID 15174051]; TIAM1 (HPRD) [PMID 15174051]; TLN2 (HPRD) [PMID 15174051]; TMEM115 (HPRD) [PMID 15174051]; TRAPPC11 (HPRD) [PMID 15174051]; TRIM65 (BioGRID) [PMID 34512673]; TSC22D1 (HPRD) [PMID 15174051]; TTN (HPRD) [PMID 15174051]; TTPAL (HPRD) [PMID 15174051]; TTR (HPRD) [PMID 15174051]; XK (BioGRID) [PMID 15107016]; ZNF232 (HPRD) [PMID 15174051]; ZNF292 (HPRD) [PMID 15174051].
NLRC4 is in a complex with CASP1 (IntAct) [PMID 14681455, 19237518, 20303873, 25879286, 26121197, 29196474 and 2 more]; NAIP (IntAct) [PMID 14681455, 19237518, 20303873, 25879286, 26121197, 29196474 and 2 more]; PYCARD (IntAct) [PMID 14681455, 19237518, 20303873, 25879286, 26121197, 29196474 and 2 more].